Organism: Pseudomonas aeruginosa PAO1
Source: iModulonDB, dataset precise411
Method: independent component analysis of an RNA expression compendium
Expression variance explained: 0.25%

Member genes:
- dhcA (PA1999): dehydrocarnitine CoA transferase subunit A [Lipid transport and metabolism]
- dhcB (PA2000): dehydrocarnitine CoA transferase subunit B [Lipid transport and metabolism]
- atoB (PA2001): acetyl-CoA acetyltransferase [Lipid transport and metabolism]
- PA2002: hypothetical protein [Lipid transport and metabolism]
- bdhA (PA2003): 3-hydroxybutyrate dehydrogenase [Lipid transport and metabolism]
- PA2004: hypothetical protein [Amino acid transport and metabolism]

iModulon: DhcR iModulon
Regulator: DhcR
Function: Carnitine catabolism
Category: Amino Acid and Nucleotide Biosynthesis
Overlap with the known regulon: precision 50%, recall 100%
